Set: POF1B
Species: Homo sapiens
Database: Harmonizome dataset Pathway Commons Protein-Protein Interactions
Description: premature ovarian failure, 1B. Premature ovarian failure (POF) is characterized by primary or secondary amenorrhea in women less than 40 years old. Two POF susceptibility regions called "POF1" and "POF2" have been identified by breakpoint mapping of X-autosome translocations. POF1 extends from Xq21-qter while POF2 extends from Xq13.3 to Xq21.1. This gene, POF1B, resides in the POF2 region. This gene is expressed at trace levels in mouse prenatal ovary and is barely detectable or absent from adult ovary, in human and in the mouse respectively. This gene's expression is restricted to epithelia with its highest expression in the epidermis, and oro-pharyngeal and gastro-intestinal tracts. The protein encoded by this gene binds non-muscle actin filaments. The role this gene may play in the etiology of premature ovarian failure remains to be determined. [provided by RefSeq, Jan 2010] (NCBI Entrez Gene Database, 79983)
Link: http://www.ncbi.nlm.nih.gov/gene/79983
Set type: interacting protein
Association: protein-protein associations from low-throughput or high-throughput protein-protein interaction data
Measurement: association by data aggregation

Genes (520):
ACADM, ACOX1, ACTA2, ACTB, ACTBL2, ACTC1, ACTN1, AGL, AGO1, AGO2, AHCY, AHNAK, AIFM1, AKAP8, ALB, ALDH2, ALDH3A2, ALDH9A1, ALDOC, ALYREF, AMPD1, ANK2, ANXA1, ANXA2, ANXA4,
ANXA7, APOBEC3B, ARF1, ATAD3A, ATG3, ATG4B, ATG7, ATP5F1A, ATP5F1B, ATP5F1C, ATP5MG, ATP5PO, BCKDHA, BCLAF1, BRIX1, BUB3, C18orf32, C1QBP, CAD, CALML5, CALR, CANX, CAPRIN1, CAPZB, CARM1,
CAT, CBR3, CCT2, CCT3, CCT4, CCT8, CDC5L, CDK4, CFL1, CIRBP, CLIC1, CLTC, CLTCL1, COPS5, COXFA4, CPSF6, CRKL, CSTB, CTPS1, CTSA, CTSD, CUL3, CYP2C8, CYP4Z2P, DAZAP1,
DCD, DDB1, DDOST, DDX1, DDX17, DDX18, DDX21, DDX27, DDX3X, DDX3Y, DDX5, DDX54, DGAT2L7P, DHX15, DHX30, DHX9, DKC1, DLAT, DLD, DNAJB1, DNAJC10, DOK1, DSC2, DSG1, DSP,
DUT, ECH1, EEF1A1, EEF1A2, EEF1B2, EEF1G, EEF2, EFTUD2, EIF4A1, EIF5A, EIF5A2, ELAVL1, EMD, ENO1, ENO2, EPDR1, EPPK1, ESR1, EWSR1, EXOSC10, EXOSC9, EZR, F7, FAM91A1, FASN,
FLCN, FLG2, FLNA, FLNB, FNIP1, FTSJ3, FUS, G3BP1, GABARAP, GABARAPL1, GABARAPL2, GAPDH, GART, GFAP, GNL3, GPC6, GRWD1, GSN, GSTP1, GTF2I, GTPBP4, GYG1, GYS1, H1-10, H1-2,
H2AC4, H2AX, H2BC13, H2BC21, H4C6, HACD3, HADHA, HADHB, HDAC1, HDAC2, HNRNPA1, HNRNPA1L2, HNRNPA2B1, HNRNPA3, HNRNPAB, HNRNPC, HNRNPD, HNRNPDL, HNRNPF, HNRNPH1, HNRNPH2, HNRNPH3, HNRNPK, HNRNPL, HNRNPM,
HNRNPR, HNRNPU, HNRNPUL1, HPRT1, HSD17B10, HSD17B4, HSP90AA1, HSP90AA2P, HSP90AB1, HSP90B1, HSPA1B, HSPA1L, HSPA4, HSPA5, HSPA6, HSPA7, HSPA8, HSPA9, HSPB1, HSPD1, HSPE1, HSPH1, IGF2BP1, IGF2BP3, IGHG2,
IGHM, IGKV1-5, ILF2, ILF3, IMPDH2, IPO5, JUP, KARS1, KBTBD6, KEAP1, KHDRBS1, KHSRP, KRT1, KRT10, KRT13, KRT14, KRT16, KRT17, KRT2, KRT24, KRT3, KRT4, KRT5, KRT6A, KRT6B,
KRT6C, KRT75, KRT76, KRT77, KRT82, KRT9, KYAT3, LDHA, LETM2, LGALS3BP, LGALS7B, LGMN, LMNA, LSM2, LYAR, MAPKAPK2, MATR3, MCM3, MCM5, MDH2, MIDEAS, MIF, MKI67, MOV10, MTHFD1,
MYBBP1A, MYH9, MYL6, MYL6B, MYO1B, MYO1C, NACA, NAP1L1, NAT10, NBR1, NCCRP1, NCOA7, NEDD4, NEK9, NIF3L1, NIPSNAP1, NIPSNAP2, NME1, NOP56, NPM1, NSMAF, NUCLEOLIN, NUDT1, NUDT21, NUMA1,
NUP210, NUP214, NUP88, NXF1, PABPC1, PABPC4, PABPN1, PAICS, PARP1, PCBD1, PCBP1, PCBP2, PDIA3, PDIA6, PELP1, PFN1, PFN2, PGAM2, PGAM5, PGK1, PHB1, PHGDH, PIP, PKM, PKP1,
PLEC, PLOD1, PLOD3, PLS3, POLR2A, PPIA, PPP2CA, PPP2R1A, PPP2R2B, PRDX1, PRDX2, PRDX3, PRDX4, PRDX6, PRKCI, PRKDC, PRMT1, PRMT5, PRPF19, PRPF38B, PRPF39, PRPH, PRRC2C, PSMA6, PSMB1,
PSMB2, PSMB5, PSMC3, PTBP1, PWP1, QPCT, RAB15, RAB1A, RAB33B, RAB39A, RAB7A, RANBP6, RBBP4, RBBP6, RBM14, RBM34, RBM39, RBMX, RBMXL2, RCBTB1, RCC2, RCN2, RDX, RO60, RPL10,
RPL10A, RPL10L, RPL11, RPL12, RPL13, RPL13A, RPL14, RPL15, RPL17, RPL18, RPL18A, RPL19, RPL21, RPL22, RPL23A, RPL24, RPL27, RPL27A, RPL28, RPL29, RPL3, RPL30, RPL31, RPL36, RPL36A,
RPL36AL, RPL37A, RPL4, RPL5, RPL6, RPL7, RPL7A, RPL8, RPLP0, RPLP1, RPLP2, RPN1, RPN2, RPS10, RPS13, RPS14, RPS16, RPS17, RPS18, RPS19, RPS2, RPS20, RPS23, RPS24, RPS26,
RPS3, RPS3A, RPS4X, RPS5, RPS6, RPS7, RPS8, RPS9, RPTN, RRP12, RRP1B, RSL1D1, RTCB, RUVBL2, S100A11, S100A16, S100A7, S100A8, S100A9, SAMHD1, SDHA, SDHB, SEC23A, SEC24A, SEC24B,
SEC24C, SEC61B, SERBP1, SERPINB13, SERPINB2, SERPINB3, SERPINB4, SF3B1, SF3B3, SFN, SFPQ, SLC25A3, SLC25A5, SNRNP200, SNRNP70, SNRPB, SNRPC, SNRPD1, SNRPD2, SNRPD3, SNRPE, SNRPG, SPTAN1, SPTBN1, SQSTM1,
SRP14, SRRM1, SRRT, SRSF1, SRSF2, SRSF3, SRSF5, SRSF7, SSB, SSBP1, SSR4, STBD1, SUPT16H, SYNCRIP, TAF15, TAGLN2, TBC1D2B, TCP1, TECR, TENM3, TEX10, TF, TFG, TFRC, TGM1,
THEM6, THRAP3, TIA1, TIAL1, TIMM50, TMED10, TMEM160, TNRC6B, TOP1, TOP2A, TOP2B, TRA2A, TRAP1, TRIM21, TRIP12, TUBA1C, TUBA4A, TUBB, TUBB1, TUBB4B, TXN, U2AF2, U2SURP, UBA52, UBB,
UBC, UBTF, UCHL5, VDAC2, VIM, VPS13D, VTN, WBP2, WDR11, WDR18, WDR45B, WDR77, XRCC6, XRN2, YAE1, YTHDC2, YWHAB, YWHAE, YWHAZ, ZNF512B
